# hormone receptor binding

Organism: Canis lupus familiaris
Source: Gene Ontology annotations
Aspect: molecular function
Evidence codes: IBA biological aspect of ancestor; IEA electronic annotation

Binding to a receptor for a hormone.

Genes annotated directly (4):
- GPHA2 (glycoprotein hormone alpha 2): enables, IEA
- NPPA (natriuretic peptide A): enables, IBA; IEA
- NPPB (natriuretic peptide B): enables, IBA; IEA
- NPPC (natriuretic peptide C): enables, IBA; IEA

Further genes annotated to more specific terms (20):
- ADCYAP1 (adenylate cyclase activating polypeptide 1)
- CCK (cholecystokinin)
- CRH (corticotropin releasing hormone)
- GH1 (growth hormone 1)
- GHRH (growth hormone releasing hormone)
- GNAO1 (G protein subunit alpha o1)
- GNAS (GNAS complex locus)
- GNRH1 (gonadotropin releasing hormone 1)
- GPHB5 (glycoprotein hormone subunit beta 5)
- JAK1 (Janus kinase 1)
- JAK2 (Janus kinase 2)
- JAK3 (Janus kinase 3)
- LEP (leptin)
- PSMC5 (proteasome 26S subunit, ATPase 5)
- PTH (parathyroid hormone)
- PTHLH (parathyroid hormone like hormone)
- TYK2 (tyrosine kinase 2)
- UCN (urocortin)
- UCN3 (urocortin 3)
- VIP (vasoactive intestinal peptide)

Identifier: GO:0051427
Parent terms: is a signaling receptor binding
Child terms with annotated genes: growth hormone receptor binding (5); peptide hormone receptor binding (16)
